Organism: Homo sapiens
Source: Harmonizome dataset DisGeNET Gene-Disease Associations
Set type: disease
Association: gene-disease associations curated from genetic association studies
Measurement: genetic association by data aggregation from genome-wide association and other genetic association studies

Genes (75):
- SOST (sclerostin)
- NFKB2 (nuclear factor kappa B subunit 2)
- BCL2 (BCL2 apoptosis regulator)
- ADCY10 (adenylate cyclase 10)
- TCIRG1 (T cell immune regulator 1, ATPase H+ transporting V0 subunit a3)
- ACTG2 (actin gamma 2, smooth muscle)
- CLCN1 (chloride voltage-gated channel 1)
- EXTL3 (exostosin like glycosyltransferase 3)
- IGSF23 (immunoglobulin superfamily member 23)
- RBFOX2 (RNA binding fox-1 homolog 2)
- PTDSS1 (phosphatidylserine synthase 1)
- GAB2 (GRB2 associated binding protein 2)
- ARSA (arylsulfatase A)
- GJA1 (gap junction protein alpha 1)
- PTH (parathyroid hormone)
- NFATC1 (nuclear factor of activated T cells 1)
- SLC29A3 (solute carrier family 29 member 3)
- TREM2 (triggering receptor expressed on myeloid cells 2)
- CA2 (carbonic anhydrase 2)
- CLC (Charcot-Leyden crystal galectin)
- ATP6V0D2 (ATPase H+ transporting V0 subunit d2)
- TNFRSF11A (TNF receptor superfamily member 11a)
- NFKB1 (nuclear factor kappa B subunit 1)
- TNFRSF11B (TNF receptor superfamily member 11b)
- MCOLN1 (mucolipin TRP cation channel 1)
- EXTL2 (exostosin like glycosyltransferase 2)
- CTNNB1 (catenin beta 1)
- CSF1R (colony stimulating factor 1 receptor)
- GTF2H4 (general transcription factor IIH subunit 4)
- ADO (2-aminoethanethiol dioxygenase)
- MITF (melanocyte inducing transcription factor)
- CSF2 (colony stimulating factor 2)
- CCDC154 (coiled-coil domain containing 154)
- IFNG (interferon gamma)
- ACP5 (acid phosphatase 5, tartrate resistant)
- SLC4A2 (solute carrier family 4 member 2)
- COL2A1 (collagen type II alpha 1 chain)
- TNFSF11 (TNF superfamily member 11)
- IKBKG (inhibitor of nuclear factor kappa B kinase regulatory subunit gamma)
- PDE11A (phosphodiesterase 11A)
- HLA-A (major histocompatibility complex, class I, A)
- ARF1 (ARF GTPase 1)
- VEGFA (vascular endothelial growth factor A)
- NR1I4 (nuclear receptor subfamily 1 group I member 4)
- TRAF6 (TNF receptor associated factor 6)
- FKBP4 (FKBP prolyl isomerase 4)
- GHR (growth hormone receptor)
- PTPN11 (protein tyrosine phosphatase non-receptor type 11)
- SRC (SRC proto-oncogene, non-receptor tyrosine kinase)
- LRP5 (LDL receptor related protein 5)
- LRRK1 (leucine rich repeat kinase 1)
- DEGS1 (delta 4-desaturase, sphingolipid 1)
- CLCN7 (Cl-/H+ antiporter 7)
- ASCC1 (activating signal cointegrator 1 complex subunit 1)
- SNX10 (sorting nexin 10)
- DHCR24 (24-dehydrocholesterol reductase)
- MYC (MYC proto-oncogene, bHLH transcription factor)
- CD40 (CD40 molecule)
- PSIP1 (PC4 and SRSF1 interacting protein 1)
- PLEKHM1 (pleckstrin homology and RUN domain containing M1)
- MRGPRF (MAS related GPR family member F)
- HCAR2 (hydroxycarboxylic acid receptor 2)
- CSF1 (colony stimulating factor 1)
- TSC1 (TSC complex subunit 1)
- AMER1 (APC membrane recruitment protein 1)
- ARHGEF7 (Rho guanine nucleotide exchange factor 7)
- OSTM1 (osteoclastogenesis associated transmembrane protein 1)
- CKB (creatine kinase B)
- ATP6V1B1 (ATPase H+ transporting V1 subunit B1)
- CTSK (cathepsin K)
- TYROBP (transmembrane immune signaling adaptor TYROBP)
- MAGEC3 (MAGE family member C3)
- ANKH (ANKH inorganic pyrophosphate transport regulator)
- FERMT3 (FERM domain containing kindlin 3)
- LEP (leptin)

Gene list: Osteopetrosis
An osteosclerosis that has_material_basis_in lack of bone resorption which results_in abnormally hard and brittle bones. (Human Disease Ontology, DOID_13533)
Link: https://www.disgenet.org/browser/0/1/0/C1838258
